Gene list: hsa-miR-193b
Species: Homo sapiens
Database: Harmonizome dataset TargetScan Predicted Conserved microRNA Targets
Link: http://www.targetscan.org/cgi-bin/targetscan/vert_70/targetscan.cgi?mirg=hsa-miR-193b
Set type: microRNA
Association: target gene-microRNA associations predicted using conserved miRNA seed sequences
Measurement: association by computational motif search

Genes (221):
CARF SOS2 SRSF2 OSMR ELMO2 SLC10A6 FAT4 SLC15A1 HNRNPUL2 NT5E DCAF7 CNOT6 IL17RD KCNJ2 ST6GALNAC5 CTDSPL2 ERBB4 PLXNC1 SLF2 MSANTD2 SLC39A5 KLHL15 HOXD13 E2F6 LAMC1
LAMC2 NSF MMP19 CLSTN1 AP2M1 ARID3B UBP1 ANAPC15 FLI1 ANKRD13A PRR14L KCNE1 MCL1 HEG1 RUNX1T1 ATXN1 ADAMTSL3 ALKBH5 CBX7 ETV1 ARNT FHDC1 KIAA0825 SIAH1 ARHGEF15
SKAP2 GNAO1 BAZ2A PLAU CADM1 SRSF6 ARHGEF12 RGS9BP TENM4 STMN1 JMY DIO2 DMXL2 CALB1 CAPRIN1 LAMP2 SLC23A2 FAM131B CAMTA1 ZNF248 TBL1XR1 PPTC7 WDR82 EN2 IRF2BPL
ABI2 ETV6 GRB7 LRP4 CALM1 FLRT3 TGFB2 DUSP7 HELZ ST6GALNAC3 KDM5C CDC50A TGFBR3 ING5 YWHAZ NOVA1 AAK1 RSF1 SNX27 SLC16A6 WDR48 STX16 ZHX3 TAOK1 CNBP
PTBP1 MMP14 ARMC1 ZSWIM5 POLR2J3 ATP5PB PLAG1 ZNF365 MAP3K3 SON CCND1 C6orf132 ZDHHC18 PPP2R5C FGF1 HYOU1 AGPAT3 SORCS1 BRWD3 ZMAT3 SYT1 KRAS AJUBA TRAFD1 ANK3
KIT PDE10A FOXO4 TSC1 PSEN1 AQP2 MED14 C1orf122 MGAT3 MMD2 SHISA9 SOX5 GPR146 ATOH8 BRPF1 KLHL2 INO80D KCNH8 C1GALT1 GABPA ETS1 TCF4 FARP1 GSG1L ANKFY1
LOXL4 TSPYL5 GDF11 TAOK2 HOXC9 CALU LRRC8A TANC2 IGFBP5 MAPK10 SPOPL SPECC1L IGSF3 FOXN2 IGF2BP1 RGL1 GBA2 MMP16 BCL2L2 ACVRL1 CDK17 DENND5B FGD6 ZNF385C NPAS4
CCNJL TMEM260 KIAA1549L RFT1 MARK2 TRIB2 GSR RORA DNAJB9 ZNF618 LGR4 MKLN1 ADCY9 NUFIP2 SELENON DNAJC16 KCTD7 LRATD1 CSRNP3 ARHGAP39 PAIP2B SIX4 IDE FAXC CELSR2
CREBRF RNF222 DYRK1A HYCC2 SLC24A4 CTIF BICD2 ARHGAP19 JADE2 FAIM2 PPARGC1A N4BP3 RBM8A DVL3 GXYLT1 RBMS1 GSE1 HIC2 DOK6 MBNL3 NEDD4L
